ZNF77 (zinc finger protein 77)
Homo sapiens, ChEA3 tissue library, heart

Content: genes co-expressed with the factor in samples of this tissue

Co-expressed genes (300):
SFR1, ZNF14, ZNF625-ZNF20, FASTKD3, GTF2B, ZNF184, SRP54, PHOSPHO2, POLR2B, C2orf76, ARMCX5, HYLS1, TGDS, ETAA1, C10orf88, NXT2, C1orf74, ZNF487, SHLD3, ZKSCAN4, LTA4H, SAP30, BTBD10, SNX7, KATNA1,
GORAB, ZNF691, PIBF1, SPRTN, HLTF, TRIM37, ZNF887P, PHF5A, ZUP1, TIGD6, ABCA11P, PIERCE2, MTMR8, ZNF565, LRRC40, DCLRE1A, ZNF627, SEPTIN10, NECAP1, HSPA13, RBM45, PDIK1L, ELMOD2, NUP35, ZNF263,
ZW10, DCAF17, BBS10, TTC9C, C11orf58, MBLAC2, ZNF454, NARS1, RLIG1, ZNF709, ZNF146, ZNF420, CCDC191, ERH, PRMT9, CDC23, ATG4C, TAF9, ZSWIM3, ARB2A, WDR44, RNF139, DDX50, MED31, CSTF2T,
ZNF449, ZNF317, PMS2P1, HMGN4, ZNF823, ZBED8L, EXOC1, ZNF75D, EID2B, CMTR2, COPB1, C8orf48, CAPZA1, PEX2, ZFAND1, SAXO6, ZNF502, ZNF572, TXNDC9, CLP1, ASNSD1, ZNF180, NCBP2, ZNF416, USP1,
RP11-313P13.4, MAP3K7, IFT57, ZFP37, ZNF443, AASDH, ZNF12, AGPS, PNRC2, ZNF304, PIH1D2, DCK, DESI2, ACTR6, CARNMT1, ZBTB33, DHX40, RAD54B, IARS2, ADPRM, ZNF300, TRAM1L1, MIER3, ZNF79, RAB2B,
DCPH1, SMG8, RMND1, VPS41, EAPP, MINDY3, IMPG2, AP1AR, CRNKL1, ARL6, UBTD2, IGBP1, BCL10, PURG, PTPRR, SLC25A15, ZFP2, TRIM23, ZNF749, YME1L1, CNEP1R1, SIKE1, FBXO33, NMD3, PRORP,
ZNF501, DUSP11, DNAAF2, ZNF763, ZNF354A, RADX, THAP12, EXTL2, GOPC, ZNF547, C5orf15, KRT10-AS1, CUL2, DNAJC28, ZNF230, ASTE1, PPP2R3C, GMPR2, LSM11, METTL18, INTS13, RP11-366M4.11, ZNF329, ZBTB6, PMS2P4,
ADH5, TMEM237, SF3B1, ZNF610, ATG5, MICU1, ACTL6A, TMEM60, SACM1L, SWI5, POP1, ZNF836, SLC71A1, CFAP57, JRKL, CGGBP1, NUDT21, ABRAXAS2, BTF3L4P2, PLRG1, SSR4P1, ARMCX3, XPNPEP1, STT3B, MORC3,
TIMM8A, VHL, MANEA, TYW1B, ARHGEF33, ZNF599, YOD1, PIGF, NOC3L, ZBED8, XRCC6, FZD6, LANCL1, APPBP2, STARD3NL, AKAP10, STXBP3, TBC1D23, WDCP, EXOSC2, RP2, GMFB, ZNF45, LZIC, CPOX,
RCBTB1, TBK1, THAP9, C14orf119, HSPE1-MOB4, ZDHHC13, SLC35A1, FBXO4, TAF11, CFAP184, POLR2G, FIG4, NBN, RPL39, URI1, MSANTD4, ZNF561, COMMD9, IFT43, VAMP7, RYK, PPP4R1, TVP23C-CDRT4, COMMD8, ERCC3,
PCGF6, SEC24C, SS18, ZSCAN16, ZFP1, RRAGB, C11orf65, CDC42, RPS24, ZNF33B, FAF2, MED7, UBE2E1, WDR5B, ZSCAN26, TAF5, SNX4, TRMT10A, METTL23, SUZ12, ADK, CDC40, ATF2, ZNF879, PNPLA8,
RNF170, EFCAB7, AFG2B, ZNF28, SMAD5, ORC5, MAPK8, UHRF2, WDR48, PPP4R3A, RNGTT, HSD17B7, ANKRA2, SGCE, METTL14, ING3, ITCH, ETNK1, KIAA1143, ZNF614, VIPAS39, HSD17B7P2, CH17-258A22.4, SLC26A4, ARMCX6
